BEAF-32 (Boundary element-associated factor of 32kD) (part 2 of 2)
Drosophila melanogaster, GTRD 18.06

Method: at least one ChIP-seq meta-cluster of the factor in the promoter, -1000 to +100 bp from the transcription start site

Bound genes, continued:
RpL35 CG18731 nero Blos1 CG10916 PIG-Q lncRNA:CR45187 Nt5b Map205 asRNA:CR45925 Sras fs(2)ltoPP43 CG7741 eIF1 PolA1 srl CG34310 HSPC300 CG17636 CG4972 Son CG5033 RnrL CG8043 Nf-YB
Eglp4 sds22 CG17486 mRpL39 tRNA:Gly-GCC-1-13 stwl cdi jvl eIF2Bepsilon fs(1)K10 CG6000 slim Zyx FBgn0052226 hng2 tacc CG5592 CR44383 CG10375 spoon Chsy SCCRO3 Membrin CG4287 CG8300
Ppcdc Vps8 lncRNA:CR43656 CG34132 CG30484 Ssb-c31a Tgt mei-38 su(sable) Ube4B tex CG15370 sturkopf RpLP0-like Ubc6 CG31445 RpS30 mt:ND3 Use1 Pif1A RpL40 Ire1 CG12746 CG42260 ana1
CG9485 CG15715 Actbeta CG1789 Cerk CG15011 pav CG11454 hdm mof Naus CG2972 CG11899 SNRPG Rbcn-3B CG34229 Lrch Mad Nhe3 Snx16 Ublcp1 ms(3)K81 Trmt6 RpS20 Hsp23
MESK2 CG6329 Cisd2 asRNA:CR45873 Pka-R2 UbcE2M Tep4 Rpt2 CG42371 lncRNA:CR32385 CG1671 dpp Fic MED17 CG33090 CG32147 wls snRNA:U1:95Ca Naa40 primo-1 lncRNA:CR46250 Su(var)2-HP2 lncRNA:CR43963 kay asRNA:CR45131
CG11248 Ocrl CG34355 wake CG31886 CG18278 heix Sap47 CG34133 CG5850 Ptpmeg2 CG31974 Men-b mir-11182 Vha36-1 CG13319 CG3226 alpha-Cat CG1620 Mvk PpV Acyp2 Parp1 Rrp6 Eglp1
CG4074 CG31729 obe asRNA:CR46082 FIG4 CG16865 Snapin Topors CG7006 Chchd3 Slc25A46a CG8468 CG8314 Dhdds NaPi-III mei-W68 Top2 Mcm10 CG10809 FBgn0259704 tos dpr2 CAHbeta Acsl CG42700
AstA-R1 tay Acat2 ND-B16.6 Sgs3 APC4 CG10914 su(w[a]) CG7370 tmod Chpf CG17597 CG42568 CG10324 opa crp ND-PDSW RASSF8 Prp4k Bub1 HDAC4 CG3104 Tsp42El CG7332 Bx42
CG42497 Cth tRNA:Trp-CCA-2-6 mir-9377 Abl LysB CG8788 barr bchs CG33722 l(2)k10201 lncRNA:CR45251 dx sesB lncRNA:CR44831 Rab11 Paf-AHalpha BthD CG6983 hng1 Ip259 CG17883 Fsn FBXO11 CG8620
CG15914 Irbp18 ND-30 Nup358 cort eff Surf6 CG14339 CG34164 CG10194 AkhR Ufsp2 pps CG33080 l(2)k01209 CG12520 CG4042 bel SkpA ari-1 tRNA:Arg-CCT-1-1 CG32647 Pp1-87B Ric CG3407
CG3308 CG13895 tRNA:Lys-TTT-1-1 Ras64B lncRNA:CR44999 pre-mod(mdg4)-C scramb1 fabp Jon65Ai CG15012 CG31800 CG33181 CG9886 asRNA:CR11538 snoRNA:Me28S-G2173 Cad74A MAPk-Ak2 fra CG42336 CG13423 bru1 lncRNA:CR43431 Rac1 Rala Noc2
RpL27A Ppa mino nAChRbeta3 bic CG3156 lncRNA:CR45298 CG43163 Hmgcr GLaz CG14931 tRNA:Lys-CTT-1-3 Cpsf100 Der-2 Start1 mir-966 Ran usp Rhau CG31717 CG12541 Epp IntS8 sowah CG6621
S tRNA:Leu-TAA-2-1 CR12842 tou CNT2 CG14834 rho-4 mRpL2 mir-8 l(2)k14505 fus HPS1 IntS9 sug Tudor-SN tsr Dus3 Bacc Vps16B ND-B17 CG12290 CG15099 VhaPPA1-1 Hsl U2af38
CG3500 Tbc1d8-9 CG10286 CG34203 eIF4B msk aft Reps CG32579 CG1407 Wdr92 Nup50 Daao1 lncRNA:CR44440 hay PIP4K CG8490 ckn bs CG8738 Snap29 Polr1C RpS23 Ubc4 mms4
CG12945 fwd Gr93a CG4281 CCT2 lute Ykt6 Ras85D Rpn12 Surf4 Sec24AB mRpL9 RpS15Ab wus CG5262 tra2 CG18130 Hsc70-4 IntS11 CG16790 CG1578 mRpL42 hrm rod jar
Chrac-14 ND-23 mip130 kmr dob Uch Nop17l Rbpn-5 Atf6 pths JMJD5 Pex1 babo lncRNA:CR44318 side-VII PCNA CG17493 tho2 Sik3 CG14851 TBC1D16 l(3)73Ah Slip1 Rrp46 Acph-1
PheRS-m prod CG7239 FBgn0026370 lncRNA:CR42646 CG33298 scaf6 CG4390 if nebu CG10853 lncRNA:CR45215 fdl CG3744 CG12379 ida Cdk12 CG14478 Stat92E ocm cid CG45092 CG6184 bun CG42391
CG12107 CG10383 RasGAP1 Tsp42Ef adp CG42536 CG18528 PIG-F SERCA CG12321 icln Debcl AGO3 CG2200 Cht10 Idi dgt3 FBgn0053199 CG3224 lncRNA:CR45353 CG8478 CG6470 Ada LanB1 CG42724
CycK CG14610 FBgn0261353 CG6428 AGO2 Glos CG8281 Setx Naa35 CCT1 Marc mus81 Prosalpha5 Frl Nup214 CG6171 CG31495 Kap-alpha3 CHOp24 CG31174 HemK1 lncRNA:CR45439 Taf2 Fis1 Agpat2
CG9132 p24-1 Fdx2 CG30403 eIF3b Creld CG2909 CG14671 HP6 CG42232 mt:tRNA:Leu-TAA CycH rg cpb smp-30 ATPsynCF6 CG12096 CG1824 CG7857 Pgant7 Lasp lectin-22C BORCS5 Echs1 Rbfox1
Ufsp1 FBgn0021818 CG8321 ppk5 Miga lectin-28C asRNA:CR43467 tud Rab26 CG31523 CG32264 tRNA:Tyr-GTA-1-8 Hmgcl mRpL38 Arl2 CG4496 lncRNA:CR45471 Atxn7 Aven mir-303 Neurl4 MtnA Polr3E Ge-1 CG12617
Pde8 Bub3 CG11811 CG1236 Alg3 CG46303 CG12991 Hrb87F chif Arp10 fok Spf45 morgue NdufV3 Syx18 Targ3 Cyt-b5-r CG13896 ND-19 asp didum Gfat2 Smug CG11279 Dsp1
wcy CG6928 not Tpi mod(mdg4) Ctr1B CG5793 RYBP CG17261 CG12025 edl UbcE2H CG33941 pre-mod(mdg4)-AE UQCR-11 eIF3j syd dgt4 CG10737 Ak2 mir-4942 scu BORCS6 scat Vps52
lncRNA:CR44762 Rai1 ox lncRNA:CR44805 CG8399 CR43669 NC2alpha side GlyRS Tnks CG2889 Nnp-1 spn-A Kul tRNA:Leu-CAA-2-1 CG11398 BCL7-like CG15456 Fas1 CG9008 ND-20 magu omd Hr51 fsd
CG6937 Tps1 Nadk2 CG14667 Usp5 Gr47b Brr2 CG5355 BoYb Ugt35C1 ABCB7 Tsen2 dos Dis3 Ak6 Coq4 RpL21 CG31457 CG14647 Tsp3A Ir68a RhoGEF2 CG31211 CG3434 CG1847
tey brn Sse CG3402 msb1l Lsm10 ND-B8 MRP ldbr CG3764 Arpc3B Nepl8 MnM CG18048 Polr2J CG16903 svr simj Unc-76 mIF2 rho-7 Slh Nmd3 CG7130 CG9302
kin17 Scamp Uba2 CG2321 CG1662 Mekk1 CG42245 Clbn CG33107 asRNA:CR44168 Phm CG4658 mus301 snoRNA:Me28S-C3227a lgs ArfGAP3 CG11695 maf-S CG14464 slmb CG5214 gNacalpha CG11263 cl snoRNA:Or-CD11a
CG8642 Strump e(y)2b nrm betaGlu CG32512 CG13177 CG33229 CG14312 PGRP-LE CG42362 Ts Vps11 mus312 Nmt sip3 CG12111 CG31220 CG7386 MFS18 Mcm3 CG16812 hebe FBgn0259234 Utx
CycB Pak KP78a CG3198 Alg12 AstCC Chro Galphai Incenp CG10516 ReepB CG8097 grk Neos CG4646 DIP2 Cmpk IKKepsilon Fibp Top3beta CG12863 lncRNA:CR45639 Act42A CG8320 PI31
CG5498 Vap33 Dpm3 eIF4G1 mip40 RpL4 lncRNA:CR44826 Syngr CG14562 beg CG34408 spag CG13185 AstC-R2 plu su(f) ICA69 CG6420 CG15561 Fbl6 Sos CG2124 pxb prel pre-mod(mdg4)-J
Tollo Mad1 mir-318 Pgant1 CG6231 Aldh-III Slc45-1 CG9775 CG1640 CG31743 CG10413 Nop56 CG7945 plum Eglp2 CG14629 Grx3 CG8004 CG15111 NetA PolZ1 pre-mod(mdg4)-L RpL30 mir-982 Lrrk
CG6685 Nup58 Cbp80 Naa80 Atg4a alpha-Est1 eIF4G2 Ercc1 lilli Dhps CG9626 CG11563 CG9877 Dpit47 modSP CG31793 CG6236 psidin Ptp4E Chd64 ATPsynD Tdrd3 lncRNA:CR43967 CG31111 CG14270
spn-E Prosbeta3 Mcm6 Gp150 lncRNA:CR44417 Grp170 beta-PheRS PIG-Wb CG8152 Muted fws mir-4975 Skp2 CG1998 rempA Eh Tgi CG4098 CG32640 CG5013 CG34313 snoRNA:Psi28S-1232 Alh Rcd2 snoRNA:Psi18S-1275
CG12099 snoRNA:Me18S-A1576 lncRNA:CR45949 eIF3a BBS1 CG7137 pygo Tsp97E MFS17 CG7483 RpL27 kud CG1941 CG5828 mRpL22 Nle Hrs COX4 Cyfip Nulp1 rtet Grip91 CR14798 PolD3 Saf6
CG10214 RyR Nin Usp30 CCT8 Mec2 CG10445 Argk2 CG30100 CG9166 glo Eaf6 blanks CG6729 CG33108 Su(z)2 CG3902 CG3149 lncRNA:CR45352 CG14292 CG4553 kuk CG10431 CG5504 Krn
CG14182 foi p38a Rcd5 RpL10 RluA-2 atl mi Rpp20 ey CG7182 Fs(2)Ket His4r asRNA:CR45999 ck snoRNA:Or-CD11b Orct Dh44 ear CHES-1-like CG2614 LRP1 InR vig CG33474
CG14104 Corin snoRNA:Me28S-A774b l(3)05822 Egfrap mir-995 ens aln Hr39 CG4709 CG17985 cact l(2)37Cd srw CG7453 CG13117 Arf4 CG43954 epsilonCOP CG5167 Cp110 IntS14 zpg CG17221 CG10428
Nedd8 vtd Bulli Arp2 Orai Ube4A CtsK1 pre-mod(mdg4)-K CG11839 RpL39 lncRNA:CR45018 CG33493 CG6230 PIG-Wa Unc-115a Trs23 CG11095 TSG101 Nthl1 Abcd3 cer CG7506 Mnn1 S2P temp
mad2 CG33494 BOD1 Nhe1 Snap25 Or67b Mfe2 Jupiter CG14411 Rif1 loaf Snoo rho CG14100 drpr Suv3 Rpn11 CG1927 CG4318 SLIRP1 CG7029 kat80 Polr2I CG10973 CG3107
CenG1A put CG9578 CG46311 Etl1 pre-mod(mdg4)-AB Sap130 vers Afti trbd CG3165 a6 CG10435 mRpS6 Hydr1 lncRNA:CR44616 tRNA:Phe-GAA-1-5 Irp-1B Ate1 eIF4H1 Tom20 sncRNA:641 CG3788 mTor CG14187
Adk2 gek CG12567 CG1910 CG32202 Ccdc114 Urod CG7639 Lgr3 CG2617 tth CG30325 CG8135 Npl4 Smyd4-4 CG2938 Tmem214 Septin4 CG1309 fwe Wdr82 CG33228 HERC2 Dpm2 Atg8a
snoRNA:MeU6-A47 dwg FBgn0036660 ova Gas41 CG9902 Buffy Apl CG13096 lncRNA:CR43611 Spx DAAM Tango10 Rpe CG45087 DnaJ-60 GABA-B-R3 CG6565 mgl Lsm11 RpS8 Mbs CG31636 ave AdamTS-B
Sara snRNP-U1-70K Ppox mir-4949 CG34015 hep CG6678 CG7275 CG2059 CR43671 cbc Bet5 sigmar Lrr47 pre-mod(mdg4)-U solo Tak1 CG32161 CG4882 UQCR-C1 Dolk mio Gr97a lds Asx
CG44001 tin FBgn0086082 Camp Ciz1 lncRNA:CR45540 CG42374 Ssl1 CG43658 tHMG1 CG18190 Pi3K21B lncRNA:CR44294 Usf SdhC AMPdeam Lon CG14818 Taf4 gukh CG1607 chm kel Tpc1 tant
Ino80 AsnRS Baldspot lncRNA:CR43857 her RpL29 peng CG3534 sima Hyccin lbe olf186-M Hip1 CG31373 CG4297 CG11837 CG17598 RpS25 mam ntc CG30491 Taf5 Cyt-c-p Su(var)3-7 CG32436
CG9752 RhoGAP54D ago Dera CR43361 puml spn-B Smox puc Xpc Pgm1 bsk pippin CG3702 Srrm234 Clamp RecQ4 FucTB IFT52 CG15602 CR46150 Scm CG34199 Hmu RpS3A
CG17019 IntS1 mRpS29 CG11127 mal Spase22-23 Sec20 LeuRS-m oxt Tti1 lncRNA:CR44415 CG1172 Gpat4 CG14341 beta4GalNAcTB how CG12848 rec FBgn0058178 Swip-1 Hers Tis11 Mfap1 pnr sina
l(2)k05819 mrn Deaf1 CG6700 CG11333 ScsbetaA Ars2 Eno dco CR43158 Cip4 sti CG6664 Trap1 CG11920 casp mir-1008 stau kdn FBgn0265988 piwi tRNA:Asp-GTC-1-6 yem AGBE SWIP
Ank for sty lncRNA:CR45221 Ssdp Coa7 CG14712 mew Fbxl4 asRNA:CR43916 CG10907 scyl GstO1 rl Cox11 Nnf1a CG7564 CG7966 CG17385 Rint1 CG14995 CR43670 Usp15-31 shtd fz4
Atg18b beta-Spec Bro Tango5 RhoGAP16F CG42363 lncRNA:CR45183 Prosbeta6 CG16717 Ripalpha Cyp12c1 NKAIN CG13390 Khc-73 mei-218 mir-4918 CR18217 CG5065 CG9018 Pcf11 vls okr Pex19 Rbp1-like htk
sun rad50 CG9344 mEFG1 Idh Orc2 FBgn0038341 CG11586 Klp98A RpS14b myd CR18166 Uba3 CG8067 CG14864 smo CG4278 dgt1 pst Rad60 GstZ1 Dd Atf3 MED6 CG2698
Pdp1 fu CG17186 eEF5 CG5934 Patr-1 CG32344 disco-r DCTN4-p62 l(3)72Dn lncRNA:CR32368 Rpn5 pit CG4645 sqd Uhg5 CG5174 gkt IntS6 MED22 pinta CG4455 Rlip ver ref(2)P
PolQ RpS19a galla-1 CG5543 ND-SGDH CG13667 Psf3 promL CG13365 Dpm1 Gmd Fer2LCH lncRNA:CR43247 del RpL23 shams Alr CG11109 CG7518 CG10898 CG5181 COX5A larp Srx CG42637
Mvb12 lncRNA:CR44218 CG32196 CG10555 CG17712 CG1092 ClC-c Tmx3 TfIIFbeta CG15117 CG2100 gol HIP Tob FBgn0036999 Ugt36A1 Dhfr snoRNA:U49:66Db p53 EloC LSm-4 Usp47 ACOX1 RpS10b lace
CG3719 CG15120 CG3045 ATPsynF snoRNA:Me28S-G980 Dus2 CG14286 CR42838 Su(Tpl) borr Gint3 CG13955 CG10600 pgc lwr Nemp CG32095 RpS15 Hpr1 Tsp96F mRpL41 Mnr form3 FBgn0263039 CG7963
lncRNA:CR45472 CG9915 key 128up FBgn0031842 HIPP1 Gnf1 SMC3 FAM21 Indy CG3358 Tmem131 Diap2 mir-994 CG5757 Pitslre ken CG13127 Ddx1 Kdm5 CG5281 RpL34a Chmp1 sdt CSN6
CSN3 Kif3C Sirt7 CG7692 lncRNA:CR45660 endos CG7789 Tspo Lipt2 Tango6 mir-4980 Src42A CG1951 amon mim ksh Ubr1 CG5805 CG34183 CG30122 Drice sinu pre-mod(mdg4)-AD Bap60 yata
ea PGRP-LD Synd CG6966 Rab21 CG16721 Hil CG5412 CkIIalpha-i1 CG1418 CG8204 Psc CG7730 Mitofilin aph-1 CG6028 CG8173 JTBR Plp CG34126 CSN1b mRpS18B Cdc7 His2Av Rho1
mahe CycT IPIP snoRNA:2R:9445205 TTLL12 ND-ASHI RpL12 anox Clic CG12811 vret TFAM CG9839 EMC4 CG34446 CG1440 fidipidine Phs CG13538 CG6443 eIF4E6 mthl3 Tango9 TBPH Spt5
nudC CG12713 PPP4R2r Mtr3 Nipped-B CG14262 mei-S332 CG15601 SLC5A11 Mob4 CG31908 tef snoRNA:Me28S-A3407a nxf2 CG11779 CG4627 Hexim mir-3643 Brd8 Uros1 TfAP-2 Rpn6 CG6923 Spt7 GatA
CG8460 CG3420 Vti1a RanBP3 phtf raw cathD brv3 lncRNA:CR43808 CG30392 mod HemK2 hiw RPA1 Arfip FBgn0267727 kermit wfs1 trol CG30461 FoxK CG6153 Drep2 CG15711 MAN1
RpS6 CG44303 Pfdn6 Prosbeta2R2 asRNA:CR44029 IleRS BRWD3 CG10232 CG32091 Glg1 Gyc88E CG18094 CG1737 UQCR-6.4 east CG10927 lin comt Papss trx CG4294 Dcp-1 Pdhb mir-3641 FBgn0035987
Br140 krimp B9d1 LpR2 CG7879 Ptpa CG2129 Nlp Pex10 CG15739 Aduk CG9706 FBgn0264741 Rbp1 Taf10 sut1 CSN7 lncRNA:CR44172 CCT4 akirin hid thoc7 CG10343 EMC1 Smu1
Rab35 fl(2)d lncRNA:CR44441 CG9154 sl bon LanB2 CR31032 P5cr-2 snoRNA:291 CG13970 l(2)k09913 Arl8 Gnpat Uhg2 l(3)mbt Dus4 rux Sbds Nepl3 FBgn0264751 PIG-Z exu CG8155 CG7791
nod Nasp l(2)SH0834 Sgf29 CG1532 Rrp5 RagA-B CG17145 Taf3 asRNA:CR45924 CG13609 CG15387 mkg-p Adf1 snoRNA:Me18S-C419 Nelf-E CG3430 Sdc snoRNA:2R:9445410 aus CG14817 FBgn0033075 tx RpL7A ORMDL
CG13949 Duba ZnT86D Prp38 comm2 CG14715 pira CG9849 Sema1b CG15465 Pink1 Ent1 PIG-U CG42361 CG14450 Prosbeta2 TpnC73F ValRS CG12608 Best1 CG7530 SmE sncRNA:649 mEFTs asRNA:CR46029
Sc2 crim Hsc70-5 CG9062 CR14117 CG14244 CG3662 CycE Mpp6 bwa PrBP CG14767 CG7110 CG2116 CR45716 CG8520 CG6933 CG9933 CG8728 CG12818 Ctu2 Reepl1 mirr GC1 ste24a
mRpL14 Cog2 stmA pzg CCHa1-R CG7655 Rca1 SsRbeta Sirt4 viaf rha Mpcp2 bol Taf11 tRNA:Tyr-GTA-1-3 CG10444 mh ND-49 CG1647 Fmo-2 CG4598 Cnot4 Arms CG33203 CG2924
Rpn1 da D1 Vps51 asRNA:CR43889 CG33095 Tig PIG-B Naa20A ttk BNIP3 pkaap CG15208 faf Fdh cin croc CG7747 MESR3 CG14230 RpL6 CG5447 tRNA:Lys-CTT-1-4 EMC10 Ltn1
Afg3l2 Coq5 MED23 DCTN3-p24 slmo Kmn1 Pxt Trm7-32 CG5087 CG11710 DnaJ-1 Yip1d1 Pbp45 Mpv17 CG13392 fbl twin CG13220 CG42554 NSD wdn Elp2 RpL11 FBgn0039959 bbx
lncRNA:CR46009 CG7065 lncRNA:CR44458 CG46315 DENR pre-mod(mdg4)-N Arp53D Alg10 fax CLIP-190 CR43727 RanGAP Pglym78 Ice1 lncRNA:CR46257 lncRNA:CR45339 CG11403 Pez Tomosyn JhI-21 Mul1 gem CG1965 apolpp Not1
rhea CG3223 CG10731 CG5334 asRNA:CR44031 CG3558 DhpD Inos FBgn0265434 cdm CG6479 p120ctn CG15213 Klp10A MetRS MICAL-like mRpL21 CG5515 COX8 cana lncRNA:CR45354 CG5885 CG18508 T48 CG7824
CG43155 RpS21 rept CG33169 Cht2 Naxd Cka RagC-D AIMP1 Lk6 Ssadh Socs44A RpL36A gudu LPCAT sv CG14803 asRNA:CR43481 Npc1a Cpr60D LysRS CG7970 Sply CG2993 ERp44
CG30096 miple1 Rab27 CG12728 Bre1 lin-52 Eb1 Cbl asRNA:CR45714 CG10465 CG42613 cav CG3777 pll Pal1 CG2811 eIF2Bdelta bys sktl Ubi-p5E RhoBTB CG1840 Sap-r Dad1 Mtmr6
Odj pds5 ND-B14.5B Vps50 Gyf CG16736 Mccc2 Vps26 TfIIEalpha Aptx AP-2sigma Sbat Spn28Db Fem-1 alphaSnap cos SdhBL ClpP mRpL45 vib CG9917 CG8230 Polr2D poe lncRNA:CR44980
SKIP barc Gapdh1 ReepA Bsg Ocho Trp1 Ask1 Cul2 snoRNA:Me28S-U2134a Atg5 mts Rlb1 mRpS11 RpLP2 CG18549 Rrp45 asRNA:CR44291 mt:tRNA:Cys-GCA SNF4Agamma CG9147 asRNA:CR44793 Upf1 CG1316 aos
klu Rip11 sax Taf10b CG12316 CG8176 CG3021 dor Lrp4 CG11110 Bili CG1492 Rph Ptp52F CG7156 Usp8 CG1632 Atg14 nbs dhd Nep7 CG12909 Spt-I RalGPS pre-mod(mdg4)-E
stac crn CG13148 CG10336 CG7222 aurA Iswi CG1317 zen2 Fili tapas RpL24-like CG33308 Jasper lncRNA:CR44092 Zw10 trsn ush nkd asRNA:CR44019 Agps RtGEF Men CG7458 Dora
CG6878 qm CG7627 Opa1 CG14621 Gel CG11771 Ggamma1 asRNA:CR44053 CROT lncRNA:CR43356 kipf Pldn Spindly MED26 CG33769 TrpRS Mgat4a CG4049 5PtaseI mib2 spri CG11474 asRNA:CR43864 CG7460
Doa rb bbc CG12182 lncRNA:CR44556 Nagk spartin CG10418 CG4338 lark RpS27A Dbp80 CG8858 Taldo nonA-l CG5823 DIP1 CG10581 ppk29 U4-U6-60K Sry-alpha CG14130 cyst ghi CG11777
Sms ebi mtDNA-helicase lncRNA:CR43969 CG9426 Glo1 Hacd2 CG32590 CG34459 smid dmrt93B mRpL4 ubl kug CkIIalpha CG40298 Cht8 BuGZ CG31808 PhKgamma CG32428 Atox1 CR33318 CG17855 Setd3
FBgn0259700 Pym CG17928 Larp4B uex Pms2 Myc His3.3B CG32767 PRL-1 clu Actn RhoGAP92B CG18418 CG15336 CG4630 CrebA CG15432 Ddr CG8814 dare CG30486 rhi CG13084 Pop1
ohgt run Ntf-2r CG5902 Klp31E tty Syn2 CG4440 Chd3 ric8a wcd Tbc1d22 Hen1 Shawn lncRNA:CR46006 Cht11 koi Act5C RpL19 Mnat9 TrxT NFAT Regnase-1 CG13029 P5CDh1
kst CG1307 CG9399 PNKP IntS2 vsg tRNA:Phe-GAA-1-4 CG15922 CG11030 Wdr62 CG1416 CG12081 CG7668 CG4679 lncRNA:CR44507 Rrp4 CG42564 asRNA:CR43469 CG13380 bif lncRNA:CR43918 FRG1 RhoGDI RpS13 FeCH
gammaSnap2 Tmtc3 red Zfrp8 Dif CG45100 ND-B14.5A Secp43 CG8046 CG15399 CG2186 snoRNA:Me28S-U3344a CG15696 LSm7 CG34213 Tasp1 Muc26B l(2)k09848 Desat1 trc Bx Idh3b CycD tsu Tim17b
hth Drsl6 14-3-3epsilon Cubn2 CG11790 asRNA:CR45969 SMSr Lamtor1 Sec61beta CG42832 mth CG18004 Exn CG3894 unk Madm SMC1 IBIN ND-39 B52 mthl2 DCP2 RluA-1 AP-1sigma kcc
CG11808 Charon Oga lncRNA:CR44146 P58IPK CRAT VhaM9.7-a Rrp40 RpS24 CG10948 Cul4 CG11247 CG13384 Nup54 PNPase Trc8 CG6843 snoRNA:U49:66Da Rheb CG2310 CG10340 CG7707 E2f2 escl CG4199
CG3225 CG10098 RpS14a CG8026 mRpL18 CG10265 lncRNA:CR42657 CG14883 prg CG12016 Axud1 CG10616 CG34253 lncRNA:CR42862 Pef CG6276 Vps35 CG31279 CG7378 Scox mt:CoII asRNA:CR44095 sqh alpha-Catr swm
CG2006 CG31301 Lcp9 Cdc5 cal1 mars beta4GalT7 CG12112 spn-F sced CG32756 CG7950 lolal CG15891 CG12942 Snx27 smg mRpL30 Dhc64C subdued THADA CG44838 CG30344 CG8475 mud
lncRNA:CR43907 mRpL53 CG32547 CG32808 Asciz Csp mei-P22 Stt3B Arl4 CG11050 Arl1 CG30427 Sirt2 san rpk Hex-A CG12301 CG17816 CG1523 Sec24CD CG5327 Tom7 CG12375 TAF1B Tusp
CG13086 CG8834 ssp Fit2 Lkb1 Pect Cbs Rab5 PolA2 asRNA:CR44368 Pbp49 sff CG9213 CG16953 CG9346 CG16888 CG12702 CG5521 Haspin Srp14 CG17127 CG30380 Polr2C CycC CG5708
CG33914 mtsh CDK2AP1 vir mRpL17 gammaTub23C lncRNA:CR45150 RpS11 CG33170 Apc2 lncRNA:CR44517 CG3253 CG2224 CG6195 CG13887 e(y)3 CG43813 lncRNA:CR43836 CG4497 lncRNA:CR45320 su(Hw) RhoU Tsen54 Adat1 cyc
FBgn0044510 N mei-9 dUTPase SrpRbeta CG43066 CG7536 CG13807 nmd Naa30A CG43078 Not11 Pex13 pnut Keap1 CG31460 Gapvd1 CG11788 Btk l(3)L1231 CG9992 z Als2 asRNA:CR44030 Golgin245
CG31955 FBgn0029082 Ucp4A spas RpLP0 scaRNA:MeU5-G38 pn CG6484 CG8188 upd3 rdx mrj CG12204 CG10804 Atac1 ball CG11362 mbt CG11149 CG3817 SPoCk CG2493 MFS15 CG34334 snoRNA:Psi18S-1295
CG5535 msl-1 mt:ATPase6 Mat1 Hsp110 Reck CG11123 CG4004 gammaCOP CG32221 CG12730 aurB Es2 Phb1 CG2017 CG7943 snoRNA:Me18S-C1096 ND-B12 asRNA:CR44390 Pif1B lncRNA:CR44209 CG10026 IP3K1 CG5846 tweek
CG10764 ND-18 Mks1 CG3594 Sec23 CG12084 Trpm tRNA:Thr-AGT-1-4 CG5250 snRNA:U1:82Eb lap Ndae1 PolH CG8319 fand sni stan CG2157 CG14020 CG30094 lncRNA:CR45047 prage CG42512 Cp190 Gcn5
HIP-R lncRNA:CR43148 SMC6 CG33230 EloA CG31855 FBgn0086047 Mnt CG15445 Uhg4 emb CG12766 SmF mthl1 lbm Sgt Hip14 Rbm13 CG5500 FBgn0263740 CG17681 Cpr49Ae CG3651 Daxx CG17361
TfIIA-L beta-Man CG10874 CG11537 Dis3l2 SH3PX1 mRpS26 Mgtor CG5323 Acadvl lncRNA:CR45201 CG42372 Dek CG7202 bves ADD1 lncRNA:CR46204 Jra BtbVII ND-75 Galphas msl-3 Saf-B Vajk1 asRNA:CR45124
CG11857 CG5126 CG4853 btn tRNA:Pro-CGG-2-3 snoRNA:Me28S-C2645b CG31688 CG31251 Pgant3 CG12926 Nt5c CG6180 tra CG7430 CG31637 Uhg1 CG8249 Sec31 CG31021 Zaf1 senju Ack-like CG5516 SREBP Top1
Cdk7 MagR PAN2 sno CG42854 CG9609 Tom70 stx Megf8 CG8545 CG17292 Maf1 slpr snoRNA:Psi18S-176 Gdap2 CG33792 CG14613 snoRNA:SC35-b botv CG32263 cno Fbw5 CG9801 EMC3 Cyt-b5
CG7840 CG8441 MTF-1 Tm1 CG2701 ND-MWFE bcn92 MICU1 CG12547 lmgB La CG40228 nes Idh3g Coq2 Su(var)3-3 CG31898 SdhA CG12253 CG8726 CG3603 Or71a mr CG8372 CG34447
loco Sqor dop XRCC1 tRNA:Ile-AAT-1-4 CG8818 Agpat1 Rtnl2 Arf6 CG8420 lncRNA:CR45040 Hira CG9003 Vha55 p115 Cyp40 CG7220 Osbp Cyt-c1 CG3793 coil CG8675 fru CG42376 RpS27
lost CG44098 Rab3-GAP CG34345 Sps2 CG2991 Pih1D1 Pgi CG9776 tkv CR45315 Epg5 pon rump EMC2B Ku80 CG31342 schlank CG4615 Ptpmeg trio Mvd Dark Mthfs CG4970
amrt EndoB Cul3 Dyb CG31100 CG4984 Gclm CG9988 PDCD-5 CG14762 H CG30001 pre-mod(mdg4)-W Srp72 Arc42 Su(P) Ubc7 CG18371 wac CG2685 Strip Sugb unc-5 Zasp66 Clc
cnir CIAPIN1 CG12219 Parg CG13926 fmt dao kz CG42455 tum CG14543 Hsp68 udd Alp12 Dup99B CG31109 CG45049 CG15356 RpS19b lncRNA:CR43989 lncRNA:CR43241 CG31041 CG14440 Ubr3 Drat
Slbp CG10283 CG8929 lncRNA:CR46064 CG14907 glu AlaRS CG8010 MFS16 wisp asRNA:CR45189 CG12091 Sptz lncRNA:CR44842 Ndf Nxf3 Pngl mir-279 CG1571 Ncoa6 Ilk CG6709 Lim1 Mitf CG3008
CG3335 BicD CG5439 ncd CG2611 CG31715 strat Not3 noi Cals Cpsf160 Acf osp Nab2 mtTFB2 RpL14 tinc GAPsec CG12929 CG42806 asRNA:CR44512 Psf2 CG5446 IM18 Hrd3
FBgn0010812 Amph grnd CG3038 CG16989 CG46316 Lipt1 CG1354 Fpgs1 CG45069 Rrp1 CG33969 Dcr-2 eRF3 rudhira CG15536 CG33932 RabGGTa Rpn9 Usp7 mir-4957 Sry-beta CG9304 RpL28 CG16974
sel ArgRS CG15221 asRNA:CR45481 RpL34b KLHL18 CSN4 GCS2beta CG5653 Pcl IKKbeta Nct Ptx1 CG15514 dgo ergic53 CG17612 CG34208 Ance Cds Syt12 CG10055 CG4619 Tlk CG16957
lncRNA:CR45212 l(3)psg2 CstF64 fs(1)Yb Try29F CG13531 TTLL4B MFS3 Bgb Fgop2 CG10947 CG31635 Fkbp12 IntS10 CG9581 Mi-2 Smg6 Ipp AQP Crtc Tab2 ItgaPS5 pck CtsF sxc
CG6656 Ythdc1 CG33695 roq CG8187 Sf3b3 anne Hph Opbp mahj CG15533 asRNA:CR46005 HPS4 l(2)05714 Srp9 CtsL4 Rab18 MTA1-like CASK Max prtp Uxs CG16972 chic CG10802
CalpC CG13501 CG5235 PMCA Dab tst CG4210 CG17224 Xrp1 mbf1 rictor SerRS Tango11 nsl1 CG32700 pcx qjt CG18428 Mdh1 Cpr Pax Nak Efr Syx1A CG1074
CG14795 RabX1 Grip128 Dus1 dally CG9795 by CG3032 scny CG8635 Xe7 CG16952 CG12896 RhoGAP19D CG1663 jumu Arl6IP1 bowl Dic1 sbr CG30289 CG9231 CycB3 GATAd Fdx1
eIF2D lncRNA:CR44463 Mondo Axs arr PSMG1 asRNA:CR44375 SCAP CG31360 CG17327 Tpt Vha68-1 Caper Gclc AnxB9 CG7987 Synj MICU3 Med Esyt2 Ufd4 MED8 COX5B PIG-C Spt6
mtd FBgn0035416 VhaAC39-2 Crag eIF5 Sf3a2 GILT1 Dmtn CG7544 bdg mRpS7 wg mei-41 INPP5E CG14135 Tmep CG10674 Sf3a1 fbp Tsp39D dnc CR33222 CG13603 CG43062 lncRNA:CR43651
Rift Tango4 RpL22 Pop5 Prip CG6791 Gdh lic Chi CG14314 JMJD4 uzip Gar1 Smurf CG9932 Rad51D DUBAI Polr2H CG16787 Mgat2 lncRNA:iab4 Rack1 CG34140 Ppt1 CG10347
CG17746 Sar1 Akap200 CG6567 Atg16 GstD11 mdu betaNACtes5 FBgn0259196 CG7099 Coq6 Nubpl CG3815 CG10171 mia CG15390 ste24c Stip1 CG6984 Vps33B pea Polr1D Cortactin Klp3A asRNA:CR45612
FBgn0014002 lncRNA:CR44097 Set2 CG10565 FBgn0261014 CG11523 Uxt PTPMT1 tRNA:Ser-TGA-1-1 l(2)05287 Hml Rrp42 ND-B22 beta3GalTII Pmi rnh1 Kap3 Fur1 Mppe Bbd CG11722 CG8765 CG7694 Fmr1 CG12123
glec nemy pigs snoRNA:Psi18S-996 CheB93b Dhx15 mir-4910 CG14074 Rbbp5 Chchd2 Nup107 fs(1)N Pof CG7766 Rbf2 eIF4EHP RabGGTb CG8924 Dlc90F CG2694 CG8132 CG18259 Meics Wnk CG14903
CG10470 CG31381 CG8401 mRpL46 dgrn cmet grp l(2)34Fd PolrMT l(1)G0289 dgt2 btz RpL17 Sin3A Fancm CG3552 Cirl Pgk CG3760 CG31441 Zw UBL3 Brf Cox17 Septin5
CG13771 DCP1 RhoGAP71E alien lncRNA:CR46268 Pmm2 c11.1 Letm1 gammaTub37C CG11122 ytr CG2765 CG13775 Map60 REG mld Moe MRG15 mge Rel CG32814 Rop snoRNA:Me28S-G3081a CG7646 l(2)37Bb
Golgin97 NTPase CG5916 CG9663 CG17065 Nup93-2 CG12984 CG13001 udt kto osa Cdc14 kibra CG10132 Asph Phax caz tank mdlc CG42324 MBD-like Trmt61 Atg2 CG33506 Hydr2
velo ths CG10747 p47 Vps60 tgo mtgo CG17834 Grip75 TfIIFalpha CG13599 Mgat1 Nepl20 pix CG42380 CG46319 CG11999 Gp210 Spt3 xit Zip42C.2 CG13698 RpL32 CG14414 cuff
zfh1 tRNA:Val-CAC-1-1 Dlish CG4133 CG7044 Sas-4 RNaseZ msps CG5787 Nup188 snRNA:U1:21D wmd Hsepi Nazo Pino cm 4E-T CG14757 Evi5 EloB CG1902 Spp Dronc Bet3 CG5973
Targ1 CG31650 CtsB CG17648 CG3792 CG34116 mIF3 Rgk1 Dlip2 Kr-h2 parvin Cdk9 Met Mtl TORIP Fkbp59 CG9406 Piezo CG8042 CG42561 CG32533 CG4267 Septin1 mRpL16 CG9919
RpL18A E(var)3-9 alpha-Man-Ia asRNA:CR44087 FBgn0261381 CG32022 RpL35A Root cutlet CG17328 CG11906 CG10395 Dhod Non1 mRNA-cap Uck CG5098 MED11 Acbp1 pns CG14207 CG2182 Cap-D2 CG15653 Prp40
CG8128 lncRNA:CR44619 CG7745 Fpps CG12320 CG15643 CG14545 alpha4GT1 tRNA:Leu-CAG-1-1 GatB Aatf Nelf-A PolE4 PRAS40 CG17168 eIF3e retn pyd CG7492 cold CG40191 CG7650 Oseg1 Mef2 Cipc
Exo84 mt:tRNA:His-GTG CG7457 CG7523 fry Trpgamma CG7071 UQCR-C2 Act57B meso18E FBgn0039450 Lint-O twr Gmppb FBgn0051713 mxc Syn1 und TTLL4A NO66 B4 Ugt35D1 ETHR CG34330 Alg9
CG9945 asRNA:CR43614 SCAR CalpA CG15317 CG3176 nito CG3556 CG5292 CG6845 thoc5 Polr2F OstDelta asRNA:CR45264 Cypl Cdc45 Not10 Vav Nadk1b scf prd1 galectin asRNA:CR43786 fab1 Cyp6a22
Dlip3 CG33155 Vha13 Pfrx RpL13A CG5276 Swt1 CG4558 CG43295 CG3163 CG31064 msl-2 yellow-f2 BBIP1 Agpat3 FBgn0036998 ca spi Ndc80 Hs2st SF1 PGRP-LF Usp2 CG9948 Sfp24F
CG31626 dom FBgn0022772 ND-24 CG43229 CG4080 CG9641 Pex7 Elys lncRNA:CR44392 Coq7 pie Mys45A Rim2 Atg12 kune shrb Mis12 CG30089 CG31141 CG6094 pita Brms1 Girdin PCID2
CG17233 Usp32 lncRNA:CR41257 CG12948 lncRNA:CR45607 CG15814 CG7215 CG17258 CG4951 bmm CG31550 CG16896 htt unc-119 spirit Nup205 Sec71 cona ERR ND-AGGG spidey Nbr Acn CG17260 CG41128
Art4 Sry-delta mtSSB asRNA:CR45806 CG1116 Zwilch CG2656 CG31510 RfC4 fray CG9135 CG11858 Ns4 CG8507 Dpy-30L1 Wdfy2 NUCB1 drosha Nadsyn CG15019 colt asRNA:CR45479 Tmhs wol Karybeta3
Rbcn-3A NANS mEFTu1 Pat1 MED1 cg SelT mthl7 pum FucT6 CG13901 Rpt6 lncRNA:CR45159 RFeSP Vps13B CG31601 CG3823 RIOK2 ND-B18 CG6310 HP5 Etfb mRpL1 CG13326 CG10466
CG8908 ewg Tim8 CG9328 CG4622 ais Bka tRNA:Leu-CAG-1-4 dnk sw Sr-CII CG3919 Pi4KIIIalpha snoRNA:Me28S-C2645c Ant2 CG1105 CG3009 shop Paip2 D19B tHMG2 angel snoRNA:Me18S-A469 Nipsnap Mkp
Eph Rab40 wrm2 Cep135 Cpsf6 Ufc1 inaE Tfb4 CG5569 EMC2A snoRNA:Or-aca5 Tsp42Ee veil CG15386 STUB1 Kdm2 snoRNA:Or-CD11c pelo awd FBgn0264816 corolla asRNA:CR46255 CG33306 pre-mod(mdg4)-G Eip75B
Spf30 car P5cr rumi Gga Rnp4F RhoGAP100F CG8237 Fib Srp68 mRpS18C CG11267 Blm Jwa AP-2alpha sunn CG43102 CG9967 CG1360 asRNA:CR45874 Ns1 Grip Mst85C qtc TM9SF4
RpL15 bc10 Alms1a Mco4 mRpL37 Wdr24 mmy CG2604 CG2875 CG4896 sav Obp93a lncRNA:CR43718 Phae1 Helz bai Eogt dbe Isha Mkk4 HP1c CG45099 CG12895 CG11180 muc
Dtd TyrRS mRpL40 CG6927 Pfk p23 CG32809 tau CG13748 CG6254 CG32313 Stam CG12868 mRpL13 asRNA:CR44367 mRpL49 abs CG5478 asRNA:CR44969 Mrgn1 beta4GalNAcTA vnc CG14937 CG43736 Kua
tko Tapdelta ppl eIF2beta HP1Lcsd QIL1 r Toll-7 lncRNA:CR45919 Su(var)2-10 achi csul nesd CG43317 CG11638 pch2 CG17219 Cog1 Rfk Abi Nrg ACXD Kdsr CG8206 TfIIA-S
Non3 Nnk Hmt4-20 dtn CG9536 Kpc1 CG12299 CG5721 lncRNA:CR44933 CG1628 lncRNA:CR32218 CG7997 asun flr CG4313 exd CG17982 tRNA:Ile-AAT-1-6 lncRNA:CR45277 CCT3 Irc spel1 loqs CG7326 Gle1
tRNA:Ser-TGA-2-1 MCPH1 eEF1gamma ND-ACP Patj Phf7 ast Hsp83 Hmr Arv1 arx CG32066 CG8841
